regulation of growth rate (GO:0040009)
Mus musculus, miEAA, GO Annotations indirect mature

microRNAs (13):
mmu-miR-466i-5p mmu-miR-466k mmu-miR-466n-5p mmu-miR-466m-5p mmu-miR-7a-5p mmu-miR-466h-5p mmu-miR-466j mmu-miR-452-3p mmu-miR-466l-5p mmu-miR-871-5p mmu-miR-5104 mmu-miR-466d-5p mmu-miR-669m-5p
